# GO0000956 nuclear transcribed mrna catabolic process

Organism: Homo sapiens
Source: miEAA, miRWalk GO mature

microRNAs (61):
hsa-let-7a-5p, hsa-let-7b-5p, hsa-let-7c-5p, hsa-let-7e-5p, hsa-let-7g-5p, hsa-miR-106a-5p, hsa-miR-106b-5p, hsa-miR-107, hsa-miR-10a-5p, hsa-miR-128-3p, hsa-miR-130b-3p, hsa-miR-138-5p, hsa-miR-146b-5p, hsa-miR-148b-3p, hsa-miR-149-5p, hsa-miR-151a-5p, hsa-miR-17-5p, hsa-miR-185-5p, hsa-miR-186-5p, hsa-miR-18a-3p, hsa-miR-193b-3p, hsa-miR-194-5p, hsa-miR-195-5p, hsa-miR-197-3p, hsa-miR-19b-3p,
hsa-miR-20a-5p, hsa-miR-212-3p, hsa-miR-222-3p, hsa-miR-25-3p, hsa-miR-26a-5p, hsa-miR-29a-3p, hsa-miR-30a-5p, hsa-miR-30c-5p, hsa-miR-30d-5p, hsa-miR-31-5p, hsa-miR-320a-3p, hsa-miR-320c, hsa-miR-324-5p, hsa-miR-326, hsa-miR-328-3p, hsa-miR-330-3p, hsa-miR-335-5p, hsa-miR-34a-5p, hsa-miR-378a-3p, hsa-miR-421, hsa-miR-423-3p, hsa-miR-423-5p, hsa-miR-455-3p, hsa-miR-484, hsa-miR-503-5p,
hsa-miR-615-3p, hsa-miR-628-3p, hsa-miR-652-3p, hsa-miR-744-5p, hsa-miR-769-3p, hsa-miR-877-3p, hsa-miR-877-5p, hsa-miR-92a-3p, hsa-miR-93-3p, hsa-miR-93-5p, hsa-miR-99a-5p
